Organism: Mus musculus
Source: Gene Ontology annotations
Aspect: molecular function
Evidence codes: IBA biological aspect of ancestor; IDA direct assay; IEA electronic annotation; IGI genetic interaction; IMP mutant phenotype; ISA sequence alignment; ISM sequence model; ISO sequence orthology; ISS sequence or structural similarity; TAS traceable author statement

Genes annotated directly (90):
- Abr (active BCR-related gene): enables, TAS PMID:11684658; IDA (has input Rac3) PMID:17116687; IDA (has input Rac2) PMID:17116687; IGI with Bcr (occurs in neutrophil) PMID:19703997; 4 more
- Acap2 (ArfGAP with coiled-coil, ankyrin repeat and PH domains 2): enables, IEA; ISO; IBA
- Acap3 (ArfGAP with coiled-coil, ankyrin repeat and PH domains 3): enables, IMP (has input Arf6) PMID:27330119; IEA
- Adgrb3 (adhesion G protein-coupled receptor B3): enables, IDA PMID:23628982
- Agap2: enables, IEA; ISO; IBA
- Als2 (alsin Rho guanine nucleotide exchange factor): enables, ISO; IEA
- Arap3 (ArfGAP with RhoGAP domain, ankyrin repeat and PH domain 3): enables, IDA PMID:15546919
- Arfgap1: enables, IEA; ISS; IBA; ISO; 1 more
- Arhgap1: enables, IDA PMID:10699171; ISO; IBA; IEA
- Arhgap10: enables, IDA PMID:11238453; IEA; IBA
- Arhgap15: enables, ISO; IBA; IEA
- Arhgap18: enables, IDA PMID:25211221; IBA; IEA; ISO
- Arhgap24: enables, IMP PMID:21911940; IBA
- Arhgap27: enables, ISO; ISS; IBA
- Arhgap28: enables, IBA; ISS PMID:25211221
- Arhgap30: enables, IBA; ISO
- Arhgap31: enables, IDA PMID:11744688; IBA
- Arhgap32: enables, IBA; ISO PMID:12454018
- Arhgap33: enables, IDA PMID:12773384; IBA
- Arhgap35: enables, TAS PMID:11044403; IDA PMID:18502760; ISS; IBA; 2 more
- Arhgap4: enables, IBA; ISO; IEA
- Arhgap42: enables, IDA (occurs in vascular associated smooth muscle cell; has input Rhoa) PMID:24335996; IEA; IBA; ISO
- Arhgap44: enables, IDA (has input Rac1; part of negative regulation of Rac protein signal transduction; part of regulation of dendritic spine morphogenesis; occurs in dendritic spine; occurs in hippocampal neuron) PMID:24352656; IEA; ISS; IBA; 1 more
- Arhgap6: enables, IDA PMID:10699171; IDA PMID:25211221; IBA
- Arhgap9: enables, ISO; IEA
- Asap1 (ArfGAP with SH3 domain, ankyrin repeat and PH domain1): enables, IDA PMID:10734117; IDA PMID:16431365; IDA PMID:9819391; IEA; 1 more
- Bcas3 (BCAS3 microtubule associated cell migration factor): enables, IDA (has input Cdc42) PMID:22300583
- Bcr: enables, TAS PMID:11684658; IDA (has input Rac3) PMID:17116687; IDA (has input Rac2) PMID:17116687; IGI with Abr PMID:19703997; 4 more
- Cavin4 (caveolae associated 4): enables, ISO PMID:18332105
- Chn2 (chimerin 2): enables, IEA; ISO; IBA
- Dab2ip (disabled 2 interacting protein): enables, ISS; IBA; ISO; IEA
- Dlc1 (deleted in liver cancer 1): enables, IBA; ISO
- Dock2 (dedicator of cyto-kinesis 2): enables, IMP PMID:12871644; IEA
- Ect2 (epithelial cell transforming 2): enables, IEA; ISS; ISO
- Evi5l (ecotropic viral integration site 5 like): enables, IEA; ISO; ISO PMID:16923123
- Exph5 (exophilin 5): enables, IBA; IEA
- Flcn (folliculin): contributes to, IBA | enables, IEA; ISS; ISO
- Gdi2 (GDP dissociation inhibitor 2): contributes to, IDA PMID:7782346
- Gipc1 (GIPC PDZ domain containing family, member 1): enables, TAS PMID:11342430
- Gnb5 (guanine nucleotide binding protein (G protein), beta 5): contributes to, ISO | enables, IEA; ISO
- Htr2b (5-hydroxytryptamine (serotonin) receptor 2B): enables, IMP PMID:8621713
- Llgl1 (LLGL1 scribble cell polarity complex component): enables, ISS; IBA; ISO
- Myo9b (myosin IXb): enables, IDA PMID:17314409; IMP PMID:20566876; IEA; ISO
- Nckap1l (NCK associated protein 1 like): enables, ISS; IEA; ISO
- Nf1 (neurofibromin 1): enables, IMP (occurs in mast cell; occurs in bone marrow) PMID:11435472; IGI with Kras (occurs in astrocyte; occurs in neocortex; has input Kras) PMID:15665300; IGI with Hmgcr PMID:16271875; IMP PMID:16271875; 5 more
- Nprl2 (NPR2 like, GATOR1 complex subunit): contributes to, IBA | enables, ISS; IEA; ISO
- Ophn1 (oligophrenin 1): enables, IMP PMID:19481455; IEA; IBA
- Prex2 (phosphatidylinositol-3,4,5-trisphosphate-dependent Rac exchange factor 2): enables, ISO; IBA; IEA
- Rab3gap1: enables, IEA; IBA; ISO; ISO PMID:16923123
- Rabgap1l: enables, IBA; ISO PMID:16923123
- Ralbp1 (ralA binding protein 1): enables, IDA PMID:8570186; IEA; IBA; ISO
- Ralgapa1: enables, IEA; ISS; IBA; ISA PMID:12200424; 1 more
- Ralgapa2: enables, IGI with Ralgapb (has input Rala) PMID:21148297; IGI with Ralgapb (has input Ralb) PMID:21148297; IEA; ISS; 2 more
- Ralgapb: enables, IGI with Ralgapa2 PMID:21148297; IEA; ISS; IBA; 1 more
- Rap1gap2: enables, IDA PMID:22732430; IEA; IBA; ISO
- Rasa1: enables, IBA; ISO; IEA
- Rgs1 (regulator of G-protein signaling 1): enables, TAS PMID:11342430; ISS; IBA; IEA; 1 more
- Rgs10 (regulator of G-protein signalling 10): enables, IEA; ISS; ISO
- Rgs11 (regulator of G-protein signaling 11): enables, TAS PMID:11342430; IBA
- Rgs14 (regulator of G-protein signaling 14): enables, IDA PMID:10926822; TAS PMID:11342430; IEA; IBA; 1 more
- Rgs16 (regulator of G-protein signaling 16): enables, IDA PMID:10373502; TAS PMID:11342430; ISS; IBA; 2 more
- Rgs17 (regulator of G-protein signaling 17): enables, TAS PMID:11342430; IBA; IEA
- Rgs18 (regulator of G-protein signaling 18): enables, IDA PMID:11342430; IBA
- Rgs2 (regulator of G-protein signaling 2): enables, TAS PMID:11342430; ISS; IBA; IEA; 1 more
- Rgs20 (regulator of G-protein signaling 20): enables, TAS PMID:11342430; IBA; IEA
- Rgs3 (regulator of G-protein signaling 3): enables, TAS PMID:11342430; IEA
- Rgs4 (regulator of G-protein signaling 4): enables, TAS PMID:11342430; IBA; ISO
- Rgs5 (regulator of G-protein signaling 5): enables, TAS PMID:11342430; IBA
- Rgs6 (regulator of G-protein signaling 6): enables, TAS PMID:11342430; IEA; ISS; IBA; 1 more
- Rgs7 (regulator of G protein signaling 7): enables, TAS PMID:11342430; IDA PMID:25792749; IBA; IEA; 1 more
- Rgs8 (regulator of G-protein signaling 8): enables, TAS PMID:11342430; ISS; IBA; ISO; 1 more
- Rgs9 (regulator of G-protein signaling 9): enables, TAS PMID:11342430; ISS; IBA; ISO; 1 more
- Ric8a (RIC8 guanine nucleotide exchange factor A): enables, ISO; IEA
- Sgsm2 (small G protein signaling modulator 2): enables, IMP PMID:26620560; IEA; IBA; ISO
- Sgsm3 (small G protein signaling modulator 3): enables, ISS; IBA; IEA; ISO; 1 more
- Sh3bp1 (SH3-domain binding protein 1): enables, IDA PMID:7621827; IEA; IBA; ISO
- Smap1 (small ArfGAP 1): enables, IDA PMID:15659652; IEA; IBA
- Srgap1: enables, IDA PMID:11672528; IEA; IBA
- Srgap2: enables, IDA PMID:19737524; IDA PMID:26439400; IBA; ISO
- Syde1: enables, IDA PMID:23791195; ISS; IBA; IEA; 1 more
- Syngap1: enables, IDA PMID:15014045; IBA; ISO
- Tbc1d13 (TBC1 domain family, member 13): enables, IDA PMID:22762500; IBA
- Tbc1d15 (TBC1 domain family, member 15): enables, IDA PMID:16055087; IBA
- Tbc1d16 (TBC1 domain family, member 16): enables, ISS; IBA; ISO
- Tbc1d20 (TBC1 domain family, member 20): enables, IMP (has input Rab18) PMID:26063829; IEA; IBA; ISO
- Tbc1d25 (TBC1 domain family, member 25): enables, ISS; IBA; ISO; ISO PMID:16923123
- Tgm2 (transglutaminase 2, C polypeptide): enables, ISS
- Thy1 (thymus cell antigen 1, theta): enables, ISS; IBA; ISO
- Tiam2 (T cell lymphoma invasion and metastasis 2): enables, IDA PMID:11707441
- Tsc2 (TSC complex subunit 2): enables, IDA (has input Rheb; part of negative regulation of TORC1 signaling) PMID:12820960; IEA; IBA; ISO

Genes annotated directly: enables, IEA; IBA; ISO (9):
Rangap1 Adap1 Sgsm1 Rgs12 Rasa4 Sipa1 Rasa2 Git1 Rap1gap

Genes annotated directly: enables, IBA; IEA; ISO (6):
- Tbc1d30 (TBC1 domain family, member 30)
- Gmip (Gem-interacting protein)
- Tbc1d7 (TBC1 domain family, member 7)
- Rabgap1
- Evi5 (ecotropic viral integration site 5)
- Arhgap8

Genes annotated directly: enables, IEA; ISO (16):
Arhgef10l Arhgef16 Arrb1 C9orf72 Cdc42ep2 Jun Lars1 Lrrk2 Mtss2 Nrp1 Ocrl Pdgfrb Plcb1 Rapgef2 Smcr8 Wdr41

Genes annotated directly: enables, IEA (16):
Myo9a, Plekhg6, Dock5, Agfg1, Depdc5, Gm1527, Rabep1, 1700006A11Rik, Gm21863, Arhgef1, Dock3, Arhgef12, Agfg2, Syde2, Dock4, Rabep2

Genes annotated directly: enables, IBA (44):
Arhgap12, Arhgap21, Arhgap22, Arhgap23, Arhgap25, Arhgap29, Arhgap36, Arhgap39, Arhgap40, Arhgap45, Arhgap5, Deptor, Grtp1, Iqgap1, Iqgap2, Iqgap3, Llgl2, Prex1, Rasal2, Rasal3, Rgs13, Rgs19, Rgs21, Sec23a, Sec23b,
Srgap3, Stard13, Stard8, Stxbp5, Stxbp5l, Tbc1d1, Tbc1d10c, Tbc1d12, Tbc1d14, Tbc1d17, Tbc1d22a, Tbc1d2b, Tbc1d4, Tbc1d5, Tbc1d8, Tbc1d8b, Tbc1d9, Tbc1d9b, Tbck

Genes annotated directly: enables, IEA; IBA (19):
- Rasa3
- Agap1
- Smap2 (small ArfGAP 2)
- Arhgap26
- Arhgap17
- Sipa1l3 (signal-induced proliferation-associated 1 like 3)
- Sipa1l2 (signal-induced proliferation-associated 1 like 2)
- Asap2 (ArfGAP with SH3 domain, ankyrin repeat and PH domain 2)
- Adap2 (ArfGAP with dual PH domains 2)
- Tagap
- Arhgap20
- Sipa1l1 (signal-induced proliferation-associated 1 like 1)
- Acap1 (ArfGAP with coiled-coil, ankyrin repeat and PH domains 1)
- Chn1 (chimerin 1)
- Git2 (GIT ArfGAP 2)
- Rasal1
- Garnl3
- Agap3
- Arap2 (ArfGAP with RhoGAP domain, ankyrin repeat and PH domain 2)

Genes annotated directly: enables, IEA; ISS; IBA; ISO (6):
- Asap3 (ArfGAP with SH3 domain, ankyrin repeat and PH domain 3)
- Rp2 (retinitis pigmentosa 2 homolog)
- Tbcd (tubulin-specific chaperone d)
- Arfgap3
- Arfgap2
- Arap1 (ArfGAP with RhoGAP domain, ankyrin repeat and PH domain 1)

Genes annotated directly: enables, ISS; IBA; IEA; ISO (10):
Tbc1d2, Tbc1d10a, Elmod1, Tbc1d21, Tbc1d10b, Arhgap11a, Racgap1, Usp6nl, Elmod2, Arhgap19

Genes annotated directly: enables, ISO (4):
- Dock7 (dedicator of cytokinesis 7)
- Gnaq (guanine nucleotide binding protein, alpha q polypeptide)
- Prr5 (proline rich 5 (renal))
- Rasgrp3 (RAS, guanyl releasing protein 3)

Shown not to apply (3):
- Arap3 : enables, IDA PMID:15546919
- Arl2bp (ADP-ribosylation factor-like 2 binding protein): enables, ISO PMID:10488091
- Elmod3 (ELMO/CED-12 domain containing 3): enables, ISS

GO term: GTPase activator activity
Binds to and increases the activity of a GTPase, an enzyme that catalyzes the hydrolysis of GTP.
Identifier: GO:0005096
Synonyms: GAP activity
Parent terms: is a enzyme activator activity; is a GTPase regulator activity
